Transcription factor: ZNF765 (zinc finger protein 765)
Species: Homo sapiens
Database: ChEA3 tissue library, upper GI
Content: genes co-expressed with the factor in samples of this tissue

Co-expressed genes (300):
NXPE3, ACOT11, RPS15P5, NUDT9, ZNF891, PUS7L, SLC7A4, IKZF3, TMEM191C, ABCA9, RP11-153M7.3, ZNF383, EEF1DP2, LILRA6, TNFRSF9, FTO, APOBEC3G, C2orf92, CHFR, SLCO5A1, CFAP54, TPTEP1, RP11-286N22.8, SCIMP, MPV17L,
LRRC38, RP11-451G4.2, CDYL2, CCDC144A, KYNU, TCP10L, RBBP4P1, ZNF839, TTC6, ZNF267, TMED6, MX2, DMAC2L, EFR3B, MGAT4C, DNMT3L, ORM2, CFAP69, LPAL2, CTB-161M19.2, IGHVII-30-43, C5AR2, INPP5B, SCN4A, OVCH1,
NUGGC, RP11-23J18.1, TSLIG3C, RP11-124L9.2, RP11-184J23.2, GRAMD4P3, FBXO15, KLRD1, P2RX4, FCRL5, ZKSCAN3, SCN9A, SLC9A7, ZC3H11D, GOLGA8IP, DCP1A, MCF2L2, WASHC2EP, CHMP4A, IQANK1, ARSL, TTC7B, SCLY, AC098826.5, CCDC122,
TRIM72, SLC50A1, SLC22A12, C2CD3, PRIM2, CATSPERG, RP11-605P22.1, AC092798.2, CCDC179, FAM238A, PARP15, FSIP2, SPATA6L, TMEM247, APCS, GS1-124K5.8, HLA-DQA1, FAM153B, GNRHR2, TFPI, RPL23AP64, UBOX5, LGALS9B, RP11-903H12.5, AL023875.1,
ALDH3B1, SPP2, SUZ12P1, ATP2A1, UGT2B4, MMS22L, BMS1P21, WDPCP, CYB5R5, RP11-402G3.3, SPDYE2B, MYH2, CYP46A1, HYKK, SMIM35, NR2E3, C3orf85, CD99P1, ANKRD20A2P, LRRC74B, ASTN2, OPA3, NFX1, TRAPPC3L, ACSM2A,
AF001550.9, SHISA9, CLN5, SRD5A1, TMEM45A, ROCK1P1, ACSM5, LMO7DN, VXN, UBE2L2, ZNF774, KCNJ15, HPD, PPP1R2, NOPCHAP1, RPSAP65, LIMD1, AC004381.8, OR6F1, BEND3P3, CYP2G1P, MDM2, MYOT, CCDC169, FAM90A12,
STEAP4, CEACAM20, ANTXRLP1, CCND2P1, BP-2171C21.2, ANTXRL, KRTAP5-2, MYOM3, RNY4P13, DPPA2P4, RP11-123K3.4, OR7E28P, DRC11L, PKD1L3, MRPL35P2, CRP, DUXAP9, RFPL1, GANC, UMOD, YWHAEP3, NBPF5P, TTN, ADAMTSL3, ZNF37A,
RP11-454P7.3, ENPP7P4, SFTA3, MYBPC1, DEFB109B, NCMAP, TRGV1, ABRAXAS1, ORC4, AC007389.1, BMS1P7, HHATL, MAGEB17, RP11-157L3.6, AC007228.8, IGHGP, ANKRD20A17P, UGT2B7, OOSP1, FAM228B, CTD-2285G11.1, AC003958.1, KRT41P, RP11-96A1.4, WHR1B,
RP11-84A14.6, ADAM32, ZIC4, TRGV3, XX-FW81066F1.2, RP11-369J21.13, RP13-210D15.4, PPP1R2P1, AC131097.4, AC007272.3, AP005242.1, RP11-1036E20.7, ACOT6, RBMY2BP, KRT8P47, AQP2, RP11-508N22.9, RP11-403I13.9, TRBV27, CYP4A26P, RP11-23J9.6, OR5BT1P, GPR79P, FRG2KP, FGL1,
PDZK1P1, SPDYE18, OR5BK1P, LILRA3, RP11-69H7.2, SIGLEC22P, AKR1C8, RPL32P9, CDC50CP, PRAC2, ZFP90, RP11-141C7.5, UGT2B28, RP11-15B24.3, RP11-1221G12.2, RP11-749H20.3, TMSB4XP6, SAA4, RP11-702H23.2, AC018804.6, RNASE2, TMEM212, RP11-193F5.4, RBMY2CP, RBMY2DP,
CLDN34, RP11-62H7.3, PGBD4P3, RP3-511B24.5, CHST12, TRGV2, CH17-478G19.2, PRSS51, MYH7, GRIFIN, PARP4P3, GOLGA8M, RP11-58C22.1, MT1DP, RAB21, RP11-382B18.5, IMPA1P1, AC096579.13, AC114737.3, AC097374.2, RP11-645C24.4, C5orf67, GTF2IP7, TRGV4, GLYATL1,
LRCH3, RP11-848G14.2, RP11-231I13.2, FRRS1L, RP11-885B4.2, RNASE4, IFITM4P, AL450992.6, OR52V1P, AC010642.2, RP11-303G3.6, REG3G, CTD-2547E10.6, RP5-1173I20.1, RP11-119F19.4, AC079355.1, RAB43, OR6E1P, IGKJ2, ANKRD18CP, RP3-465N24.5, RP11-392E22.5, LDC1P, AC144568.4, TUBA3E
